# NIK/NF-kappaB signaling (GO:0038061)

Organism: Rattus norvegicus
Source: miEAA, GO Annotations indirect mature

microRNAs (6):
- rno-miR-144-3p
- rno-miR-21-5p
- rno-miR-344b-1-3p
- rno-miR-146a-5p
- rno-miR-29a-3p
- rno-miR-9a-5p
